LINC01438
Homo sapiens, Enrichr library lncHUB lncRNA Co-Expression

Set type: genes whose expression correlates most with the named gene across public RNA-seq samples
Resource: https://amp.pharm.mssm.edu/lnchub/

Genes (100):
WDR81, VAT1, FAM53B, PIGY, AP1S2, LGI3, NSG1, GAPDHS, GLMP, TEKTIP1, PPT2, MSC, C16orf96, SLC18B1, TSPAN10, ST3GAL4, ABR, MMP17, MYO5A, EDNRB, SLC6A17, HPS5, RENBP, SNCA, PHACTR1,
TRPM1, PARVB, LONRF1, ZNF749, DUSP22, SLC24A5, MLIP, ACCSL, SDCBP, PKNOX2, OCA2, SYDE1, CTSF, TRIB2, SOX1, CAPN3, KIF25, CLCN7, SGCD, OR7A5, HACL2, CLN6, HSPB2, MLANA, ASB11,
CRTAC1, TYRP1, C11orf24, GMPR, ST6GALNAC2, IRF4, TBC1D16, MYO10, PIR, MPP4, LRRN4CL, AP5B1, PNMA6A, MITF, PAG1, SNX8, CA14, PRAME, TFAP2A, MRPL44, PMEL, CDK2, LNP1, LZTS1, RGS20,
SOX10, P2RX7, GPR161, KRTAP5-2, RAB38, ANXA5, RTTN, FBXO7, C10orf90, DET1, FZD9, CABLES1, GPR143, CHCHD6, EXTL1, R3HCC1L, PAX3, HPS4, SLC6A15, ABCB5, FNDC10, ALX1, SLC45A2, WDFY1, PLXNC1
